Organism: Homo sapiens
Source: DisGeNET, all sources
Class: Disease or Syndrome

Score below 0.1, mostly text-mined (36):
TP53 VEGFA CCND1 BCL2 IL6 KRAS TNFRSF17 CCND2 MS4A1 CD40 CDKN2A CDKN2B DCC EPHB2 HRAS HSP90AA1 HTC2 IGH IL4 CEACAM6 NCAM1 NRAS MAPK1 MAP2K7 PSAP
RB1 SELPLG TP73 SUMO1 BCL10 MYOM2 DIS3 LDLRAP1 KRT20 EGLN1 EGLN3

Disease: Plasma cell dyscrasia
UMLS: C1136084
